Organism: Homo sapiens
Source: MSigDB 2026.2.Hs, GO biological process

Members (17):
BEX4, BRMS1, CCAR2, DR1, EP300, FRY, KAT14, KAT2A, MBIP, NNMT, SGF29, TADA2A, TADA3, TPPP, WDR5, YEATS2, ZZZ3

Gene list: GOBP_REGULATION_OF_PROTEIN_DEACETYLATION
regulation of protein deacetylation
Exact source: GO:0090311
